Transcription factor: ZFX (zinc finger protein X-linked)
Species: Homo sapiens
Database: ChEA3 tissue library, lung
Content: genes co-expressed with the factor in samples of this tissue

Co-expressed genes (300):
ATRX ZNF460 RC3H1 BIRC6 CEP350 SETX ERCC6L2 USP34 KDM5A PHIP MDM4 LNPEP ATAD2B SETD2 DMXL1 ZNF292 KDM6A VPS13C BRWD1 TRPM7 VCPIP1 PSMD10P1 RAPGEF6 HELZ RIF1
MGA ZNF236 SMG1 HERC1 ZBED6 BLTP1 LATS1 XRN1 ZNF644 RICTOR ATM CHD9 PHF3 FNIP1 MAP3K1 PCNX1 ANKRD36 BCLAF1 CPLANE1 VPS13A TAS2R18P DNAJB14 PCM1 KANSL1 SPG11
KDM4C ZNF451 UBR2 ARID1B SYNRG JMJD1C USP9X ZNF678 APC MKLN1 RANBP2 PIKFYVE ZNF407 MED13 ATF7IP SMG1P1 LTN1 TNRC6B SYNE2 ELK4 WASHC4 UBR3 ETNK1 MON2 SP3
YTHDC2 NHLRC2 ZNF207 TASOR CCNT2 ANKRD26 AP000769.1 CEP97 AC092881.1 MTR RP11-829H16.5 TUT4 BDP1 PHC3 DST DICER1 TRAPPC8 ATG2B MAP3K2 TULP4 PTPN4 BTAF1 MYCBP2 ALMS1 INO80D
SLF2 SMG1P5 KMT2C ASH1L NBEAL1 MAPK6P3 ZNF782 MALT1 DDX18P5 TUT7 CEP192 RBAK TAS2R30 NFAT5 RP11-474L11.5 DENND1B ZBTB37 NCOA2 MATR3 GCC2 MYO9A DOCK10 ZFYVE16 ZBTB38 DPP8
GPATCH2L ERBIN RP11-631M21.7 UBR1 USP24 DENND4A BAZ2B RAB11FIP1P1 ZZZ3 RNF169 ATP11B PPP1R12A GDAP2 RNF213 NSD1 LCOR LRRC37A4P RBM12 PRSS48 SCAF11 TAS2R64P DDX6 SACK1A CAPN7 GPR52
RP11-274J7.3 ZNF510 ZNF507 HMBOX1 TMTC3 BPTF PDE7A ICE2 RNF19A CEP85L SENP6 BRD10 LYST PRR14L NPIPB9 CENPC ZNF780B TBL1XR1 DOP1A ZNF518A RASA2 MTMR9 SMG1P3 SMCHD1 RO60
KRIT1 SMG1P2 TAS2R63P DCP2 RALGAPA1P1 SF3A3P1 NANOGP5 CLASP2 MSH3 CHD1 SNTB2 TAS2R19 FAM13B ZBTB1 VPS13B SCAF8 CDK13 ARID4B UTRN PHF20L1 PIK3CA MORC3 FRYL POLK RAB3GAP2
PBRM1 RLIM ZBTB11 NIN CTC-250P20.1 CTD-2540L5.9 ZBTB20 TAS2R50 SMG1P4 RP11-568G11.4 PDZD8 NF1 ZNF248 TAS2R46 AC018463.4 MED23 PRDX3P4 WDFY3 SOS1 HYCC2 ZNF654 RP11-797J4.1 EPC1 SNX13 ZNF776
TOPORS TOR1AIP2 GJA6P REST PTBP2 ATR ACAP2 LONP2 KLHL24 RP11-767L7.2 BRAF CRYBG3 PLCG2 VPS54 KMT2A ARHGEF12 LRRC37A2 UBN2 PATJ VPS8 ZNF75BP KCTD9P1 MDN1 ZNF417 CEP290
RYKP1 ZC3H11A RP11-177N22.2 AKAP9 CREB1 PPP4R3A RP5-1049G16.4 CLOCK ZNF708 UHRF2 DMTF1 TAS2R20 EXOC8 LRIG2 SMAD2 TPR KLF12 UBE3A TENT2 GOLGB1 SP4 HIVEP1 TAOK1 ZNF800 ZDBF2
TRIP11 TRA2B FBXW7 SF3B1 RP11-214J9.1 ZNF91 INVS PFN1P2 TET2 SCAND3P1 OR1AA1P PAPOLG GPR22 AC003989.4 ARAP2 RP11-288K12.1 ZNF12 NCOA3 RP11-1264N5.1 AC005042.2 OR13K1P RP1-224A6.8 RELCH MAP3K4 FBXL4
